Organism: Homo sapiens
Source: Harmonizome dataset GO Molecular Function Annotations 2015
Set type: molecular function

Genes (11):
- APOA5 (apolipoprotein A5)
- APOC2 (apolipoprotein C2)
- APOH (apolipoprotein H)
- CCL3 (C-C motif chemokine ligand 3)
- CCL5 (C-C motif chemokine ligand 5)
- CCL8 (C-C motif chemokine ligand 8)
- GM2A (ganglioside GM2 activator)
- NSMAF (neutral sphingomyelinase activation associated factor)
- PDPK1 (3-phosphoinositide dependent protein kinase 1)
- PLAA (phospholipase A2 activating protein)
- STX4 (syntaxin 4)

Gene list: lipase activator activity
Increases the activity of a lipase, an enzyme that catalyzes of the hydrolysis of a lipid. (Gene Ontology, GO_0060229)
Link: http://amigo.geneontology.org/amigo/term/GO:0060229
